fetal akinesia, respiratory insufficiency, microcephaly, polymicrogyria, and dysmorphic facies
Homo sapiens, GenCC gene-disease validity submissions

Identifier: MONDO:0859204

Genes (1):
- ATP1A2 (ATPase Na+/K+ transporting subunit alpha 2): moderate (autosomal recessive, Ambry Genetics); definitive (autosomal recessive, ClinGen) PMID:12763872 PMID:12805306; strong (autosomal recessive, Labcorp Genetics (formerly Invitae)) PMID:12805306 PMID:18626973; strong (autosomal recessive, G2P) PMID:30690204 PMID:31608932; 1 more
